PD092214
Homo sapiens, Probes & Drugs

Targets (5):
- ADRA1A (adrenoceptor alpha 1A): cellular pActivity 8.25
- DRD2 (dopamine receptor D2): cellular pActivity 8.3
- HTR1A (5-hydroxytryptamine receptor 1A): biochemical pActivity 7.25
- HTR2A (5-hydroxytryptamine receptor 2A): cellular pActivity 10.0
- KCNH2 (potassium voltage-gated channel subfamily H member 2): cellular pActivity 6.78
